Organism: Schizosaccharomyces pombe
Source: PomBase single-locus phenotype annotations

Genes whose perturbation gives this phenotype (4):
- cdc14 (SIN component Cdc14): cdc14delta (deletion, microscopy) PMID:8334307
- myo2 (myosin II heavy chain myo2): myo2delta-tail (partial_amino_acid_deletion, Not assayed or wild type, microscopy) PMID:10022828; myo2delta-ATP (amino_acid_mutation, Not assayed or wild type, microscopy) PMID:10022828
- cdc11 (SIN component scaffold protein cdc11): cdc11delta (deletion, microscopy) PMID:11676915
- cdc7 (serine/threonine protein kinase SIN pathway Cdc7): cdc7delta (deletion, microscopy) PMID:8039497

Further genes annotated to more specific terms (2):
- plo1 (Polo kinase Plo1)
- rng3 (UCS-domain protein Rng3)

Phenotype: inviable after spore germination, without cell division, elongated multinucleate cell
A phenotype in which a spore germinates to produce an inviable cell that does not divide, is elongated, and contains more than one nucleus.
Identifier: FYPO:0002912
Synonyms: inviable after spore germination, multinucleate elongated cell; inviable after spore germination, undivided elongated multinucleate cell; inviable following spore germination, without cell division, elongated multinucleate cell; inviable germinated spore, without cell division, elongated multinucleate cell; lethal after spore germination, without cell division, elongated multinucleate cell
Parent terms: is a inviable elongated multinucleate vegetative cell; is a inviable after spore germination, without cell division, elongated cell
Child terms with annotated genes: inviable after spore germination, without cell division, elongated multinucleate aseptate cell (2)
